# phosphorylase kinase activity

Organism: Xenopus laevis
Source: Gene Ontology annotations
Aspect: molecular function
Evidence codes: IEA electronic annotation

Catalysis of the reaction: 4 ATP + 2 phosphorylase b = 4 ADP + phosphorylase a.

Genes annotated directly (3):
- phkg1.L (phosphorylase kinase, gamma 1 (muscle) L homeolog): enables, IEA
- phkg1.S (phosphorylase kinase, gamma 1 (muscle) S homeolog): enables, IEA
- phkg2.L (phosphorylase kinase, gamma 2 (testis) L homeolog): enables, IEA

Identifier: GO:0004689
Synonyms: phosphorylase kinase, intrinsic catalyst activity
Parent terms: is a calcium/calmodulin-dependent protein kinase activity
